Set: MP_ABNORMAL_AXIAL_MESODERM_MORPHOLOGY
Species: Mus musculus
Database: MSigDB 2026.2.Mm, Mammalian Phenotype Ontology
Description: failure or abnormality in the formation of part of the middle of the three primary germ layers of the embryo which includes the prechordal mesoderm and the chordamesoderm and gives rise to the prechordal plate and to the notochord
Exact source: MP:0001684

Members (21):
- Foxa2 (forkhead box A2)
- Foxh1 (forkhead box H1)
- Kat2a (K(lysine) acetyltransferase 2A)
- Prkar1a (protein kinase, cAMP dependent regulatory, type I, alpha)
- Poglut1 (protein O-glucosyltransferase 1)
- Dync2li1 (dynein cytoplasmic 2 light intermediate chain 1)
- Epha2 (Eph receptor A2)
- Hira (histone cell cycle regulator)
- Plpp3 (phospholipid phosphatase 3)
- Otx2 (orthodenticle homeobox 2)
- Brca1 (breast cancer 1, early onset)
- Ppp1r35 (protein phosphatase 1, regulatory subunit 35)
- Epb41l5 (erythrocyte membrane protein band 4.1 like 5)
- T (brachyury, T-box transcription factor T)
- Axin1 (axin 1)
- Drap1 (DR1 associated protein 1)
- Ptpn11 (protein tyrosine phosphatase, non-receptor type 11)
- Fgfr1 (fibroblast growth factor receptor 1)
- Lhx1 (LIM homeobox protein 1)
- Pitx2 (paired-like homeodomain transcription factor 2)
- Tcf7l1 (transcription factor 7 like 1 (T cell specific, HMG box))
